BDCM
Homo sapiens, Harmonizome dataset CCLE Cell Line Gene Expression Profiles

Set type: cell line
Association: gene-cell line associations by differential expression of gene across cell lines
Measurement: gene expression by microarray

High expression (373):
FCER2, IGHV3-23, KCNIP2, LINC00158, GPR183, BTLA, IKZF2, CLYBL, FGD2, ABI3, IL18R1, LOC100130950, DNASE1L3, TLR10, GABRB2, SLAMF1, GCSAM, GUCY1B1, CD300A, PLEK, LOC728175, MS4A1, GLT1D1, GPR15, TNFRSF13B,
ZFAT, PILRA, LY86-AS1, GRAP2, IL4I1, CDK5R1, C20orf204, TUBA8, HVCN1, TET2, SMIM21, TBXT, TEX9, CLIC6, CD226, ENTPD1, GIMAP6, PIK3R6, OSBPL9, SLC6A4, OSTCP1, TMSB4Y, ARMH3, PIK3R5, GIMAP8,
SELL, HECW2, GHR, IGLV4-60, POMC, GVINP1, IL16, TLR1, MDN1, CD53, TLR6, IKZF3, TNN, FGR, TNFSF14, PEX2, SEPTIN4, ATP8A1, IGHV3-7, C2orf42, CPOX, SLCO5A1, RPGR, CCL25, CR2,
TANK, RASAL3, CETN1, DENND2D, LOC285819, PCBP1-AS1, PEX26, PASK, MS4A6E, SMARCA2, H1-4, ADPRH, LOC283194, FOCAD, GIMAP4, PRPF6, LINC00515, CCL4, ABCA6, LOC100507616, CMKLR1, LILRB1, KCNMB1, CACNB4, ACSBG1,
LINC00528, TRAV26-2, ANKRD37, UPB1, CLNK, GMNC, TMA16, LY86, CFAP57, CD40, MRPL39, VASH2, EBI3, BFSP2, SLAMF6, MAPKBP1, MCOLN2, NCKAP1L, WDFY4, GIMAP2, HCLS1, BATF, PRR18, HERC1, GRM3,
CD48, CR1, UQCRC2, FNBP1, ZNF81, ERAP1, GRIP1, OTOGL, FYN, UNC119, SNX20, TLR7, UBL7, NDE1, MRPL19, GIMAP7, MS4A14, MAP2K6, CD80, APOL3, SCLT1, PKHD1L1, TNIK, GPCPD1, IGHM,
BTF3P11, IGHV1-69, SNX25, CDC42BPG, RABGAP1L, KIFAP3, IL3RA, MS4A7, AICDA, GPR55, ADARB2, POLK, GIMAP1, RGS6, METTL8, FCMR, FCGR2B, TTF2, RILPL2, THEMIS2, BCL2A1, MIR155HG, SP4, SKIC3, DUSP22,
CHI3L2, SLAMF7, EIF3M, SNX4, PAK1, TSHB, MAN2B1, CCR6, SNX11, GNGT2, P2RY10, DAPK2, IPCEF1, MAP3K5, PUS10, COL24A1, CCL22, LTA, H1-3, EPHB1, MIOS, LYSMD2, TACC1, ANGPTL6, MOB1A,
CCR8, LINC00421, CAMK4, CNR2, FSD1L, LY75, ACTR2, GRAP, CETP, TRPV2, NEK6, MBD2, LRRTM4, HESX1, DNAJC5G, OFCC1, OTP, OR1A2, VCPKMT, MEOX1, SLC15A3, ACTMAP, KLHL3, HCG22, IL18RAP,
ASCC3, ADAM23, NT5DC1, NRG2, PPEF1, ARPC5, CCR10, C21orf91-OT1, CMC1, ZNF295-AS1, ICAM3, TNFSF11, IRF5, SIDT1, LGALS14, C5orf63, PFN1, PRKAG3, PRKCH, POU2AF2, UNC13C, HLA-DRB6, NFKB1, ANXA6, SLC12A8,
MNDA, TNFAIP3, RGS9, MYO3B, PLXNC1, OR8G1, HPS1, MFN1, UFL1, ZBTB32, LAPTM5, CYTH1, MYCBP2, DMXL1, STK26, PTPN22, IGHD, CARINH, PTPN6, PPP1R16B, CCDC28B, TMEM225, APOBEC3G, ASB14, HLA-DPA1,
NOD2, IL2RB, HAAO, GABRA4, GPSM3, BSND, MAP4K1, KRTAP7-1, INSR, ITGB7, TNFRSF4, TMOD4, IL27, CD207, TRIM22, ABCD2, CORO1A, PIEZO2, FSHR, TMEM243, LOC285889, STAG3, TNFRSF8, TEP1, ANGPTL8,
IL1RAPL2, KRT78, MEI1, MLH1, KCNA1, PPCDC, CCDC32, SORL1, ANKRD19P, LOC100507006, PABPC1L2B, MOB3A, PMCHL1, BUB1, HTR1A, KLHL18, SH3BGRL, EIF2D, CTSC, ADAM22, ROBO1, TMEM266, DHRS7C, IL21R, LOC340357,
CD200R1, CYTIP, POU2AF1, NEXMIF, MEF2C, CPNE5, TRAF1, SLAIN1, C1D, TCF7, CTNNA2, DMD, ARPC2, ATP13A5, IL7, ANKRD44, OR10A5, CRYBG1, NKAPP1, LOC283856, LCP1, HSP90B1, MED18, HMX2, BMP2K,
GLRX, COMMD8, IL18BP, NAPSB, BLK, CTSS, DERL3, OR52A1, SEPTIN1, RGS14, EMID1, DUSP2, CTSH, TFEB, KRT38, DNAJB14, FDXR, CXCL9, HCK, PDC, TRIM69, DNAJB8, HAVCR2

Low expression (137):
BCAP31 ANKMY2 CCNQ TSC22D1 CLECL1 CRNDE RANBP3L DDAH2 RAVER2 SGMS1 TSPAN13 CSNK1A1P1 STXBP1 NFIL3 ITM2B CKLF AGPAT1 TRPC5 LRP11 RAPH1 BZW2 PPP1R3A FAM3A NAXE MBOAT7
RGS2 ASB13 STK39 APLP2 CSRNP2 RCOR1 FZD5 CCSAP LOC100507221 CYB5R1 CERS2 MEX3D ANKRD40 SLC35B2 HMCES ASPH YIPF6 CEBPB DDIT3 IL21 PSENEN GPRIN3 ABL2 LOC642852 MAP4K3
ARL16 ZIC1 NDFIP1 AK1 INTU ZNF252P B3GALT6 PCDHA2 C1orf53 PPM1J DESI2 CFAP43 SYCP1 NGRN UBAC2 FNIP2 SALL1 SLC30A6 REXO2 ZNF558 IQCC PRKCI RCN2 CEMIP2 JUN
ENAH KRAS NKIRAS2 MTCL1 OSR1 CTSL APOLD1 VEZF1 TSEN34 C1orf122 FAM177A1 SSX2IP RUFY3 HSPA1B MECP2 FNBP1L LMLN LOC100287896 NDRG1 ZNF436 TMEM223 SNAPIN TPD52L2 RAG1 EMC4
PIGZ NANOS1 ZNF579 SLC27A6 TP53BP2 MAP4K4 NFE2L2 TBL2 LOC400940 GPT2 ABCA17P HEBP1 SULT1A1 TEAD4 MRGBP SLC2A4RG CHMP7 ACVR1 OTUD1 SFXN3 CMTM4 SPIRE2 KLHL10 PPP1R11 HACD3
CLCN2 RPN1 ZNF618 RNF24 PSRC1 CFDP1 MAFG LOC374443 TCFL5 SMAD5 FAM219A SETD7
